negative regulation of steroid metabolic process
Homo sapiens, Harmonizome dataset GO Biological Process Annotations 2015

Any process that stops, prevents, or reduces the frequency, rate or extent of the chemical reactions and pathways involving steroids. (Gene Ontology, GO_0045939)

Link: http://amigo.geneontology.org/amigo/term/GO:0045939
Set type: biological process

Genes (22):
- INSIG1 (insulin induced gene 1)
- UGT1A8 (UDP glucuronosyltransferase family 1 member A8)
- SOD1 (superoxide dismutase 1)
- SNAI2 (snail family transcriptional repressor 2)
- APOE (apolipoprotein E)
- SCAP (SREBF chaperone)
- NR1H4 (nuclear receptor subfamily 1 group H member 4)
- PDE8B (phosphodiesterase 8B)
- INSIG2 (insulin induced gene 2)
- GFI1 (growth factor independent 1 transcriptional repressor)
- ATP1A1 (ATPase Na+/K+ transporting subunit alpha 1)
- DKK3 (dickkopf Wnt signaling pathway inhibitor 3)
- FGF19 (fibroblast growth factor 19)
- PROX1 (prospero homeobox 1)
- BMP5 (bone morphogenetic protein 5)
- CYP27B1 (cytochrome P450 family 27 subfamily B member 1)
- SNAI1 (snail family transcriptional repressor 1)
- REST (RE1 silencing transcription factor)
- WNT4 (Wnt family member 4)
- NFKB1 (nuclear factor kappa B subunit 1)
- UGT1A1 (UDP glucuronosyltransferase family 1 member A1)
- BMP2 (bone morphogenetic protein 2)
